Transcription factor: PCGF6 (polycomb group ring finger 6)
Species: Homo sapiens
Database: ChEA3 tissue library, lymphatic
Content: genes co-expressed with the factor in samples of this tissue

Co-expressed genes (300):
TMEM126A, DUSP14, KATNA1, GMNN, PSMG1, CDC23, ARL6, COPS4, HARS1, TPMTP1, MRPL45, OSTM1, RWDD4, PGAM1, GTF2H1, PCMT1, MKS1, PSMD8, NABP2, TMEM11, LRRC40, ACOT7, CDC50A, THAP10, PSMA1,
RP11-529K1.3, ARL8B, ZNF408, NT5C2, CEP15, GLO1, LGALS1, INSYN2A, COPS3, RP11-686D22.7, GON7, RECQL, MRM3, ENO1, PMS2P7, RP11-686D22.3, SLC16A3, CDCA4, PGBD1, GAPDHP65, MELK, BRD7P4, SNRPB, TP53I3, C20orf96,
STRAP, TRIM68, SARS1, SIX3, BUB3, HSPE1-MOB4, DIABLO, SLC35G1, PPIL1, POLE2, KIF11, SFR1, RALB, RSPH4A, TXNDC9, TRIAP1, FOXF2, PRDX3, CDK7, UBE2F-SCLY, FKBPL, TSN, TPI1, GAPDHP69, POC1B-GALNT4,
ZMYM1, XRCC6, ZSWIM3, RP11-234B24.6, XXYLT1, RAE1, MIEF2, RAD18, NAA20, VCF1, PSMC3, RP4-641G12.4, CCDC74BP1, TCF19, EEF1AKMT1, URAHP, RP11-104G3.7, ATG5, TRIP13, CLIC1, DCPH1, CDC25C, RP11-12M9.4, HOXD4, NELFE,
GAPDHP32, CAP1, DCUN1D5, CHAC2, GAPDHP58, RPSAP9, TXLNA, ACTBP7, TM2D2, BTF3L4P2, TMEM230, TCP1, RAP1B, TUBBP6, NUP54, ARL3, HADHB, VPS26A, RIBC2, NOC2LP1, EIF4A1P4, CDC7, TMEM135, LRR1, MSANTD4,
CENPQ, ENOPH1, MFAP1, RAN, FKBP1B, RP11-756P10.3, RRM2, LDHAP7, SRP54, FRG1EP, WDR1, GHITM, CSTF2, TMX1, SYS1-DBNDD2, PIMREG, FBXW9, CDSN, EIF2S1, HK1, PDCL, BCL2L2-PABPN1, RP11-259P15.3, RP11-959F10.5, CLP1,
CCNC, BBS10, ETHE1, BTBD10, DUSP6, ARHGEF33, GAPDH, ZWILCH, HROB, POC1A, NEK2, ST20, BNIP1, FAM174A, CHMP1A, DTL, PSMB1, PGK1, PFKP, ALDOA, YARS2, C14orf39, SLC71A1, PKMP5, FEN1,
GPAT3, CDK1, RP11-177C12.1, NUS1P1, ACTBP14, SKA2, ERVFRD-3, SHLD3, CNIH1, RP11-512M8.5, ZNF584, JOSD2, GYG1, CCDC15, RP11-500M8.7, ITGB1BP1, THOC3, VPS37A, RP11-33A14.3, COPS8, RPSAP13, ESCO2, YWHAQ, PSMD14, MYL12B,
ACAT2, TAGLN2P1, RFX8, SNAPC2, MACIR, PSMA5, EBP, ZNF689, RP11-64K7.1, SQOR, TARS1, TUBB4B, DSCC1, DPP4, FAM32A, PSAT1P1, RPL5P4, IER3IP1, STARD3NL, DCLRE1A, RFC5, CCNB1, ATP6V1B2, TSPAN15, CCDC74B,
TMEM106C, MOSPD1, GAPDHP71, RP4-778K6.1, RPL7AP31, G6PC2, CKLF, FBXO6, LONRF3, PIGK, TK1, ACTBP9, YARS1, KARS1, KNSTRN, COPA, SURF4, RP11-438L7.3, PHTF1, MORN2, RAB1C, EID2B, RP11-39C10.1, CYP4F22, SPRYD3,
SOCS4, SAE1, PMS2P2, ZNF670, ACOT1, BZW1, CKLF-CMTM1, HNRNPA3P4, PMS2P1, ALDOAP2, CMAS, AC005488.11, VAMP7, ATP8A2P2, LRRC42, RAB14, EID2, RP11-488C13.1, DRG1, PSMA3, ARMC1, CASP3, ASF1B, DTYMK, HRH4,
CDCA5, WIZP1, ANKRD34A, DHCR7, KRT8P48, MINPP1, SHCBP1, GAPDHP67, RPL7P32, POLR3F, GAPDHP74, TIPIN, LACC1, GNG10, ZMPSTE24, IMMT, GINS2, TUBAP1, FAM217B, RP11-38C17.1, KIF18A, MTND5P24, XPNPEP1, PKM, AK2
